endocytic recycling
Danio rerio, Gene Ontology annotations

The directed movement of membrane-bounded vesicles from endosomes back to the plasma membrane, a trafficking pathway that promotes the recycling of internalized transmembrane proteins.

Identifier: GO:0032456
Synonyms: retrograde transport, endosome to plasma membrane
Parent terms: is a endosomal transport; is a vesicle-mediated transport to the plasma membrane
Child terms with annotated genes: endosome to plasma membrane protein transport (7)
Aspect: biological process
Evidence codes: IBA biological aspect of ancestor; IEA electronic annotation; IMP mutant phenotype; ISS sequence or structural similarity

Genes annotated directly (9):
- clstn1 (calsyntenin 1): acts upstream of or within, IMP PMID:25009257
- eipr1 (EARP complex and GARP complex interacting protein 1): involved in, ISS
- rab11fip3 (RAB11 family interacting protein 3 (class II)): involved in, ISS; IBA
- rab13 (RAB13, member RAS oncogene family): involved in, ISS; IBA
- rab14l (RAB14, member RAS oncogene family, like): involved in, IEA
- vps29 (VPS29 retromer complex component): involved in, ISS
- vps35l (VPS35 endosomal protein sorting factor like): involved in, IEA; ISS; IBA
- vps50 (VPS50 EARP/GARPII complex subunit): involved in, IEA
- vps51 (VPS51 subunit of GARP complex): involved in, ISS; IBA

Genes annotated directly: involved in, IBA (19):
ccdc22, dennd1a, dennd1c, ehbp1, ehd2a, ehd3, lmtk2, micall2b, ptpn23a, ptpn23b, rab11fip4a, rab11fip4b, rab44, snx17, snx27a, snx30, snx7, vps52, washc1

Further genes annotated to more specific terms (7):
- erbin (erbb2 interacting protein)
- rab11a (RAB11a, member RAS oncogene family)
- lrrc7 (leucine rich repeat containing 7)
- grip1 (glutamate receptor interacting protein 1)
- scrib (scribble planar cell polarity protein)
- vps35 (VPS35 retromer complex component)
- trarg1a (trafficking regulator of GLUT4 (SLC2A4) 1a (gene/pseudogene))
